erythropoietin receptor activity
Macaca mulatta, Gene Ontology annotations

Combining with erythropoietin and transmitting the signal from one side of the membrane to the other to initiate a change in cell activity.

Identifier: GO:0004900
Parent terms: is a cytokine receptor activity
Aspect: molecular function
Evidence codes: IBA biological aspect of ancestor; IEA electronic annotation

Genes annotated directly (1):
- EPOR (erythropoietin receptor): enables, IBA; IEA
